PMC7694198-cancers-12-03253.nxml--Associated DUB ZUP1
Homo sapiens, Enrichr library Rummagene transcription factors

Study: PMC7694198
Set type: gene sets mined from supplementary tables of open-access papers
Resource: https://rummagene.com/

Genes (10):
ATXN3, BAP1, USP1, USP21, USP22, USP28, USP36, USP7, USP8, ZC3H12A
